SMN-Gemin2 complex (GO:0034718)
Homo sapiens, miEAA, GO Annotations indirect mature

microRNAs (8):
hsa-miR-10a-5p, hsa-miR-324-5p, hsa-miR-34a-5p, hsa-let-7b-5p, hsa-miR-877-3p, hsa-miR-16-5p, hsa-miR-155-5p, hsa-miR-1303
